microtubule anchoring at microtubule organizing center
Canis lupus familiaris, Gene Ontology annotations

Any process in which a microtubule is maintained in a specific location in a cell by attachment to a microtubule organizing center.

Identifier: GO:0072393
Synonyms: microtubule anchoring at microtubule organising centre; microtubule anchoring at MTOC
Parent terms: is a microtubule anchoring
Child terms with annotated genes: microtubule anchoring at centrosome (7)
Aspect: biological process
Evidence codes: IBA biological aspect of ancestor; IEA electronic annotation

Genes annotated directly (4):
- BICD1 (BICD cargo adaptor 1): involved in, IBA; IEA
- BICD2 (BICD cargo adaptor 2): involved in, IEA
- NIN (ninein): involved in, IEA
- NINL (ninein like): involved in, IEA

Further genes annotated to more specific terms (5):
MAP1S CCDC68 PCM1 CEP19 DCTN1
